Organism: Saccharomyces cerevisiae S288C
Source: Saccharomyces Genome Database phenotype annotations

Genes whose perturbation gives this phenotype (2):
- GNP1 (glutamine permease GNP1): null, classical genetics, serine, intracellular serine levels in serine containing media comparable to wt cells grown in the absence o PMID:32845888
- AGP1 (amino acid transporter AGP1): null, classical genetics, pronounced, 34% reduction in serine uptake rate compared to WT cells PMID:32845888

Phenotype: chemical compound accumulation: abnormal (serine)
Parent terms: is a chemical compound accumulation: abnormal
